Organism: Macaca mulatta
Source: Gene Ontology annotations
Aspect: molecular function
Evidence codes: IEA electronic annotation

Genes annotated directly (1):
- F7BNB2: enables, IEA

GO term: fructose 6-phosphate aldolase activity
Catalysis of the reaction: D-fructose-6-phosphate = dihydroxyacetone + D-glyceraldehyde-3-phosphate.
Identifier: GO:0097023
Parent terms: is a aldehyde-lyase activity
